# pulmonary venoocclusive disease

Organism: Xenopus tropicalis
Source: Alliance of Genome Resources disease annotations
Evidence codes: IEA electronic annotation

A pulmonary hypertension that is characterized by pulmonary venous constriction or occlusion, resulting in pulmonary hypertension.

Associated genes (11):
- aplnr (apelin receptor): implicated via orthology, IEA based on Aplnr (Mmu)
- atf4 (activating transcription factor 4): marker via orthology, IEA based on Atf4 (Rno)
- ddit3 (DNA damage inducible transcript 3): marker via orthology, IEA based on DDIT3 (Hsa), Ddit3 (Rno)
- eif2ak2 (eukaryotic translation initiation factor 2 alpha kinase 2): marker via orthology, IEA based on Eif2ak2 (Rno)
- eif2ak3 (eukaryotic translation initiation factor 2 alpha kinase 3): marker via orthology, IEA based on Eif2ak3 (Rno)
- eif2ak4 (eukaryotic translation initiation factor 2 alpha kinase 4): marker via orthology, IEA based on EIF2AK4 (Hsa); IEA based on Eif2ak4 (Rno)
- erg (v-ets avian erythroblastosis virus E26 oncogene homolog): marker via orthology, IEA based on ERG (Hsa), Erg (Rno)
- hmox1 (heme oxygenase 1): marker via orthology, IEA based on HMOX1 (Hsa), Hmox1 (Rno)
- kcnk3 (potassium channel, two pore domain subfamily K, member 3): implicated via orthology, IEA based on Kcnk3 (Rno)
- pkr2 (double-stranded RNA activated protein kinase 2): marker via orthology, IEA based on Eif2ak2 (Rno)
- pkr3 (double-stranded RNA activated protein kinase 3): marker via orthology, IEA based on Eif2ak2 (Rno)

Further genes annotated to more specific terms (1):
bmpr2

Identifier: DOID:5453
Synonyms: pulmonary veno-occlusive disease; pulmonary veno-occlusive diseases; pulmonary venoocclusive diseases; PVOD
Parent terms: is a pulmonary hypertension
Child terms with annotated genes: pulmonary venoocclusive disease 1 (1); pulmonary venoocclusive disease 2 (1)
